Organism: Homo sapiens
Source: ChEA3, ARCHS4 co-expression library
Content: the 300 genes whose expression follows the factor's most closely across public RNA-seq samples

Co-expressed genes (300):
IGF2BP2, BDNF, IGF2BP1, IGF2BP3, LDHBP2, ADGRL2, RAI14, CDA, LAMC1, TEAD2, FZD2, MYH10, C4BPB, PXDN, SPRY4, FZD7, KIRREL1, CNN3, FKBP10, GLI2, GPX8, CKAP4, TCEAL9, NT5E, SFRP1,
LAYN, IGDCC3, SEPTIN10, HNRNPA1, GJC1, IPO5, ITGB1, SMO, HMGA1, SERPINH1, TRIM71, SMARCC1, WWC2, EDIL3, PTPN14, CCND1, SEPTIN11, LMNB2, CALU, FRAS1, COL26A1, E2F7, IPO7, PRTG, VEGFC,
DCBLD2, NT5DC2, NECTIN3, GPC4, PAICS, KPNB1, SALL2, AJUBA, FOXD1, FAT1, FGFR1, LAMB1, SLC20A1, ITGA2, CBX1, IRS1, NAP1L1, MTAP, GGTLC1, COL4A5, VCL, SALL1, TRNP1, ETV4, OR7E43P,
QSER1, FSCN1, SH3BP4, SLC16A1, LIN28A, VIM, TEAD1, OR52W1, RCOR2, ADAMTS7, ADAMTS12, COL13A1, TPX2, SHC1, MYL9, FRMD6, EXT1, AMOTL2, FGF5, PTK7, XRCC5, NXN, TNFRSF10D, SMURF2, FERMT2,
GPR176, TCF7L1, HNRNPA3, BCAT1, KHDRBS1, DBN1, RCN1, GLI3, DEPDC1, KIF4A, RASSF8, LOXL2, ACTN1, SPRED1, SYDE1, FOXL1, PTK2B, LRRN1, TUBB, TRAM2, DOCK1, CKAP5, AKAP12, WNT5B, NAPA,
MCFD2, ARHGAP11A, ADGRA3, EPHA2, KIF23, EIF3A, ASPM, CLIC4, GULP1, ANLN, NCAPG, TNPO1, IL17RD, EIF2AK4, CENPE, HNRNPA2B1, XPO1, SMARCA1, OR7E37P, SEPHS1, LIN28B, PODXL, SYNCRIP, P3H3, PAWR,
CECR2, HOXB13, CACHD1, KDELR1, HNRNPD, UBFD1, AMOTL1, BUB1B, ENAH, EFNB2, WLS, NPM1, HCLS1, LLGL1, MDK, ARHGAP29, MFAP2, CENPF, COL4A6, LAPTM4B, JPT2, G3BP1, RYK, SMC4, NACC1,
GRAMD1B, LDHB, FN1, PHLDA1, ILF3, NES, YES1, TPM4, FBN3, SEPTIN2, VANGL2, ECT2, ACVR2B, ITM2B, FZD8, CBX2, MAP4K4, SUPT16H, ZIC5, KIF20B, SLC38A2, CDH2, CEP55, LCP1, ARHGEF15,
SFPQ, CBX5, MMP1, HELLS, PRKDC, TNFRSF10B, BUB1, FSTL1, LAPTM5, NSD2, NID2, HLA-A, SINHCAF, CD53, HMMR, TOP2A, NCAPD2, COL18A1, CYTH1, DNMBP, BCAR1, KCNAB2, PTPRG, NUCKS1, ARHGAP30,
SPDL1, LGALS9, NASP, SERBP1, ACTG1, ZIC2, FOSL1, DZIP1, TENM3, FOXM1, KIF20A, MEX3D, KIF11, DIAPH3, SIGLEC30P, TBC1D29P, GINS1, NAV3, HMGB3, SEC23A, HSPD1, IKBIP, VRTN, HSP90B1, HLA-E,
PSD4, OR51F5P, TMEM158, DOCK2, SSRP1, HNRNPA0, KDM1A, PTPN6, RBPMS2, CDC25A, PPFIBP1, TMPO, TNFRSF14, FREM1, PTGFRN, CHD4, ARMCX2, CALD1, SAE1, ITGA3, WIPF1, DLGAP5, KIFC1, GPC6, YWHAE,
CHEK1, SALL4, SDK2, ZNF532, DOCK8, SEMA3A, WDHD1, TPBG, CRIM1, LSP1, CCNG1, FOXF1, UACA, TEAD3, OAZ1, INHBA, RRAS2, PTPN13, CORO1A, SHROOM3, NONO, NCKAP1, NID1, CCDC69, CDCA2

Transcription factor: HMGA2 (high mobility group AT-hook 2)
